Organism: Bos taurus
Source: Gene Ontology annotations
Aspect: cellular component
Evidence codes: IBA biological aspect of ancestor; IEA electronic annotation; ISS sequence or structural similarity

Genes annotated directly (2):
- ELP3: part of, ISS; IBA
- ELP4: part of, IEA; ISS; IBA

Genes annotated directly: part of, IEA (4):
ELP1, ELP2, ELP5, ELP6

GO term: elongator holoenzyme complex
A heterohexameric protein complex composed two discrete heterotrimeric subcomplexes that is involved in modification of wobble nucleosides in tRNA.
Identifier: GO:0033588
Parent terms: is a intracellular protein-containing complex; is a catalytic complex
